peroxisome biogenesis disorder 8B
Danio rerio, Alliance of Genome Resources disease annotations

A peroxisomal biogenesis disorder that is characterized by the overlapping phenotypes of neonatal adrenoleukodystrophy and infantile Refsum disease and that has material basis in homozygous mutation in the PEX16 gene on chromosome 11p11.

Identifier: DOID:0081437
Synonyms: PBD8B
Parent terms: is a autosomal recessive disease; is a peroxisomal biogenesis disorder
Evidence codes: IEA electronic annotation

Associated genes (1):
- pex16 (peroxisomal biogenesis factor 16): implicated via orthology, IEA based on PEX16 (Hsa)
